Organism: Homo sapiens
Source: Enrichr library Orphanet Augmented 2021
Set type: genes associated with a disease
Resource: http://www.orphadata.org/

Genes (101):
- CFHR5 (complement factor H related 5)
- F2 (coagulation factor II, thrombin)
- HPX (hemopexin)
- ADH1A (alcohol dehydrogenase 1A (class I), alpha polypeptide)
- SLCO1B1 (solute carrier organic anion transporter family member 1B1)
- PON1 (paraoxonase 1)
- HAO1 (hydroxyacid oxidase 1)
- ADGRG7 (adhesion G protein-coupled receptor G7)
- CYP2C19 (cytochrome P450 family 2 subfamily C member 19)
- ADH1C (alcohol dehydrogenase 1C (class I), gamma polypeptide)
- TDO2 (tryptophan 2,3-dioxygenase)
- CCND2P1 (cyclin D2 pseudogene 1)
- F11 (coagulation factor XI)
- SERPINA7 (serpin family A member 7)
- UGT1A9 (UDP glucuronosyltransferase family 1 member A9)
- C8B (complement C8 beta chain)
- AGT (angiotensinogen)
- SLC17A4 (solute carrier family 17 member 4)
- BAAT (bile acid-CoA:amino acid N-acyltransferase)
- NAT2 (N-acetyltransferase 2)
- ANGPTL3 (angiopoietin like 3)
- APOA5 (apolipoprotein A5)
- SLC17A1 (solute carrier family 17 member 1)
- DPYS (dihydropyrimidinase)
- UGT2B4 (UDP glucuronosyltransferase family 2 member B4)
- FGA (fibrinogen alpha chain)
- UGT2B10 (UDP glucuronosyltransferase family 2 member B10)
- SAA4 (serum amyloid A4, constitutive)
- SERPINA6 (serpin family A member 6)
- SLC17A2 (solute carrier family 17 member 2)
- SLC22A10 (solute carrier family 22 member 10 (gene/pseudogene))
- CFB (complement factor B)
- GC (GC vitamin D binding protein)
- MTND4P20 (MT-ND4 pseudogene 20)
- ACOT12 (acyl-CoA thioesterase 12)
- APCS (amyloid P component, serum)
- TM4SF4 (transmembrane 4 L six family member 4)
- LPA (lipoprotein(a))
- SMLR1 (small leucine rich protein 1)
- APOH (apolipoprotein H)
- AFM (afamin)
- C1S (complement C1s)
- PLA2G12B (phospholipase A2 group XIIB)
- AGXT2 (alanine--glyoxylate aminotransferase 2)
- F9 (coagulation factor IX)
- UGT2B27P (UDP glucuronosyltransferase family 2 member B27, pseudogene)
- CFHR4 (complement factor H related 4)
- ALB (albumin)
- SLC2A2 (solute carrier family 2 member 2)
- OIT3 (oncoprotein induced transcript 3)
- AMBP (alpha-1-microglobulin/bikunin precursor)
- CRP (C-reactive protein)
- HABP2 (hyaluronan binding protein 2)
- OTC (ornithine transcarbamylase)
- C1R (complement C1r)
- APOC1 (apolipoprotein C1)
- MBL2 (mannose binding lectin 2)
- SLC25A47 (solute carrier family 25 member 47)
- SEC16B (SEC16 homolog B, endoplasmic reticulum export factor)
- AADAC (arylacetamide deacetylase)
- PRODH2 (proline dehydrogenase 2)
- CLRN3 (clarin 3)
- SLCO2B1 (solute carrier organic anion transporter family member 2B1)
- CYP3A4 (cytochrome P450 family 3 subfamily A member 4)
- F13B (coagulation factor XIII B chain)
- AKR1C4 (aldo-keto reductase family 1 member C4)
- C8A (complement C8 alpha chain)
- UGT1A4 (UDP glucuronosyltransferase family 1 member A4)
- ALDOB (aldolase, fructose-bisphosphate B)
- UGT2A3 (UDP glucuronosyltransferase family 2 member A3)
- FABP1 (fatty acid binding protein 1)
- FGG (fibrinogen gamma chain)
- GBA3 (glucosylceramidase beta 3 (gene/pseudogene))
- C6 (complement C6)
- CYP2C18 (cytochrome P450 family 2 subfamily C member 18)
- RTP3 (receptor transporter protein 3)
- SMUG1P1 (single-strand-selective monofunctional uracil-DNA glycosylase 1 pseudogene 1)
- SERPINA4 (serpin family A member 4)
- C9 (complement C9)
- APOC3 (apolipoprotein C3)
- FGB (fibrinogen beta chain)
- C3P1 (complement 3 precursor pseudogene)
- LBP (lipopolysaccharide binding protein)
- NR1H4 (nuclear receptor subfamily 1 group H member 4)
- RBP4 (retinol binding protein 4)
- CFHR1 (complement factor H related 1)
- CFI (complement factor I)
- CPB2 (carboxypeptidase B2)
- FETUB (fetuin B)
- APOA4 (apolipoprotein A4)
- ABCG8 (ATP binding cassette subfamily G member 8)
- C3orf85 (chromosome 3 open reading frame 85)
- ASIC5 (acid sensing ion channel subunit family member 5)
- SERPINC1 (serpin family C member 1)
- CFHR3 (complement factor H related 3)
- FGL1 (fibrinogen like 1)
- HAO2 (hydroxyacid oxidase 2)
- OR10J6P (olfactory receptor family 10 subfamily J member 6 pseudogene)
- TM4SF5 (transmembrane 4 L six family member 5)
- CFHR2 (complement factor H related 2)
- UGT2B7 (UDP glucuronosyltransferase family 2 member B7)

Set: Hypertryptophanemia ORPHA:2224
